Organism: Mus musculus
Source: MSigDB 2026.2.Mm, Mammalian Phenotype Ontology

Members (10):
- Retnlb (resistin like beta)
- Lepr (leptin receptor)
- Npffr2 (neuropeptide FF receptor 2)
- Csf2 (colony stimulating factor 2 (granulocyte-macrophage))
- Slc30a5 (solute carrier family 30 (zinc transporter), member 5)
- Gpr61 (G protein-coupled receptor 61)
- Selenov (selenoprotein V)
- Iah1 (isoamyl acetate-hydrolyzing esterase 1 homolog)
- Gdf15 (growth differentiation factor 15)
- Il1r1 (interleukin 1 receptor, type I)

Gene set: MP_INCREASED_MESENTERIC_FAT_PAD_WEIGHT
greater than average weight of the encapsulated adipose tissue associated with the mesentery
Exact source: MP:0009298
